GO term: prephenate dehydrogenase (NADP+) activity
Species: Candidozyma auris
Database: Gene Ontology annotations
Description: Catalysis of the reaction: NADP+ + prephenate = (4-hydroxyphenyl)pyruvate + CO2 + NADPH.
Identifier: GO:0004665
Parent terms: is a oxidoreductase activity, acting on the CH-CH group of donors, NAD or NADP as acceptor
Aspect: molecular function
Evidence codes: IEA electronic annotation

Genes annotated directly (1):
- CJI97_001216: enables, IEA
